# STS-0421

Organism: Homo sapiens
Source: Harmonizome dataset COSMIC Cell Line Gene Mutation Profiles
Set type: cell line
Association: gene-cell line associations by mutation of gene in cell line
Measurement: gene mutation by data aggregation

cell line derived from -666 (Catalogue of Somatic Mutations In Cancer)

Genes (335):
ABCA13, ABCB5, ABHD5, ACACA, ACAN, ACP5, ACTRT1, ADGRA1, ADGRL3, ADORA1, AHDC1, AHNAK, ALPK2, AMOTL1, ANK2, ANKRD12, ANKRD44, APBA1, APOBEC3H, ARAP2, ARAP3, ARHGAP45, ARHGAP8, ARHGEF1, ARPC3,
ARSJ, ATN1, ATRIP, AUP1, AXIN2, BAX, BBS9, BCHE, BCOR, C1GALT1, CACNA1G, CACNA2D2, CAND2, CAP2, CAPN10, CCDC102A, CCDC144A, CCNJ, CDC42BPB, CDH10, CDKN1B, CEACAM18, CELA3B, CELSR1, CEP250,
CEP78, CEP97, CHRNA6, CLGN, CLMN, CLSTN3, CNTN2, CNTN3, CNTN5, COX6A1P2, CWF19L2, CYP2A6, CYP2A7, DBH, DCDC2B, DEFB106A, DENND3, DGKD, DGKI, DHX36, DIAPH1, DIDO1, DLL4, DNAH14, DNAH6,
DNAH9, DOCK5, DOCK8, DSG3, DSP, DTHD1, DTYMK, DYSF, EBPL, EFNB2, EIF3L, EPB41L3, EPHX1, ERN2, FAM111B, FAM149B1, FAM219B, FAM3B, FAM47C, FAT1, FBN1, FCHO1, FGF13, FGFR1, FHIP2A,
FLNC, FLRT2, FSTL5, G6PC1, GAD2, GIGYF1, GLCCI1, GLYCTK, GNPTAB, GPNMB, GPR158, GPR174, GRB7, GRIA3, GRIN1, GRM3, GRM6, GRSF1, GSPT1, H2AZ2, H6PD, HEATR1, HELZ, HELZ2, HERC3,
HLA-B, HLA-C, HMCN1, HPS6, HRNR, HYDIN, IGSF21, INCA1, INPP5A, IRGC, ITGA11, JMJD1C, JOSD1, KANK4, KANSL1, KCNH6, KCNT2, KDM1A, KDM4C, KIAA1549, KIAA1671, KIDINS220, KIF1C, KRT23, KTN1,
LAMC1, LGSN, LIPE, LMNTD1, LOXHD1, LRIG3, LRRC25, LRRK2, LSR, MAB21L2, MAP3K19, MFSD1, MGRN1, MRE11, MROH7, MS4A10, MUC12, MUC19, MUC4, MYBPC3, MYH10, NBAS, NBPF14, NCALD, NCOR1,
NEB, NELL1, NEURL4, NFATC1, NFXL1, NMT1, NOP56, NPSR1, NRG2, NSG1, NSMAF, NUP210L, NWD1, OAS2, OBSCN, OR2T3, OR2T4, OR2T5, OR5B21, OR5H15, OR5T1, OSBP2, OSMR, OTOL1, PABPC3,
PACS2, PAPPA, PAPSS1, PARS2, PCDHGA5, PCYT1A, PDHA2, PDK3, PDZRN4, PFKP, PGGHG, PHC1P1, PHYHIPL, PIEZO2, PIGG, PIP5K1A, PKD1L1, PKHD1, PLA2G4A, PLCG2, PLEKHA8, PLVAP, PMPCA, POM121, PPP1R16B,
PPP4R1L, PRKDC, PRPS1L1, PRPSAP2, PRRC2B, PSMB8, PTPRB, PUS7, RAB14, RABEP2, RABGAP1L, RAC1, RB1CC1, RELN, RGL4, RIGI, RIMBP2, RNASE12, RNFT1, RPAIN, RPGRIP1, RTP3, RUNX1T1, SACK1E, SBNO2,
SCARF1, SCP2, SDC1, SDR39U1, SEC31B, SEMA3E, SERPINC1, SH2D3C, SHC2, SKIC2, SKP2, SLC1A1, SLC22A8, SLC35D4, SLC35F4, SLC36A2, SLC44A5, SLC4A2, SLFN5, SLITRK3, SNAI2, SOX6, SPINT1, SRBD1, SRCIN1,
SRGAP3, SSX2IP, ST7, STK33, STXBP5L, SYCE2, TADA1, TAF1, TAF1C, TAOK3, TCP11L1, TDH, TENM1, TENT4B, TET3, TEX30, THSD7B, TIMELESS, TMEM132A, TMEM154, TOGARAM1, TOMM20L, TP53BP2, TP63, TRAIP,
TRIM36, TRIM62, TSPOAP1, TTC6, TTN, TUFM, UAP1, UNC79, UNC80, URGCP, USH2A, WDR59, WWOX, WWTR1, ZACN, ZDBF2, ZFHX2, ZNF197, ZNF256, ZNF335, ZNF417, ZNF462, ZNF473, ZNF556, ZNF564,
ZNF639, ZNF644, ZNF671, ZNF708, ZNF714, ZNF804A, ZNF827, ZRANB3, ZSCAN32, ZSWIM6
